Gene list: Eclampsia
Species: Homo sapiens
Database: Enrichr library Rare Diseases AutoRIF Gene Lists
Set type: genes associated with a disease
Resource: https://amp.pharm.mssm.edu/geneshot/

Genes (113):
- ABO (ABO, alpha 1-3-N-acetylgalactosaminyltransferase and alpha 1-3-galactosyltransferase)
- ACE (angiotensin I converting enzyme)
- ACR (acrosin)
- ACVR2A (activin A receptor type 2A)
- ADAM12 (ADAM metallopeptidase domain 12)
- ADAMTS13 (ADAM metallopeptidase with thrombospondin type 1 motif 13)
- ADIPOQ (adiponectin, C1Q and collagen domain containing)
- ADM (adrenomedullin)
- AFP (alpha fetoprotein)
- AGA (aspartylglucosaminidase)
- AGT (angiotensinogen)
- AGTR1 (angiotensin II receptor type 1)
- AGTR2 (angiotensin II receptor type 2)
- ANG (angiogenin)
- APC (APC regulator of Wnt signaling pathway)
- APLN (apelin)
- APOE (apolipoprotein E)
- BAD (BCL2 associated agonist of cell death)
- BAX (BCL2 associated X, apoptosis regulator)
- BCR (BCR activator of RhoGEF and GTPase)
- BDNF (brain derived neurotrophic factor)
- C2 (complement C2)
- C3 (complement C3)
- CA2 (carbonic anhydrase 2)
- CASP3 (caspase 3)
- CCL2 (C-C motif chemokine ligand 2)
- CD14 (CD14 molecule)
- CD34 (CD34 molecule)
- CD4 (CD4 molecule)
- CD68 (CD68 molecule)
- COMT (catechol-O-methyltransferase)
- CORIN (corin, serine peptidase)
- CRP (C-reactive protein)
- CTBS (chitobiase)
- CXCL10 (C-X-C motif chemokine ligand 10)
- CYP19A1 (cytochrome P450 family 19 subfamily A member 1)
- DBP (D-box binding PAR bZIP transcription factor)
- EGFR (epidermal growth factor receptor)
- F2 (coagulation factor II, thrombin)
- FAS (Fas cell surface death receptor)
- FGR (FGR proto-oncogene, Src family tyrosine kinase)
- FLT1 (fms related receptor tyrosine kinase 1)
- FOXP3 (forkhead box P3)
- GAL (galanin and GMAP prepropeptide)
- GAN (gigaxonin)
- GCM1 (GCM transcription factor 1)
- GPI (glucose-6-phosphate isomerase)
- HBA1 (hemoglobin subunit alpha 1)
- HEBP1 (heme binding protein 1)
- HIF1A (hypoxia inducible factor 1 subunit alpha)
- HLA-C (major histocompatibility complex, class I, C)
- HLA-G (major histocompatibility complex, class I, G)
- HMGB1 (high mobility group box 1)
- HMOX1 (heme oxygenase 1)
- HP (haptoglobin)
- HTRA4 (HtrA serine peptidase 4)
- ICAM1 (intercellular adhesion molecule 1)
- IGF1 (insulin like growth factor 1)
- IL10 (interleukin 10)
- IL17C (interleukin 17C)
- IL1B (interleukin 1 beta)
- IL4 (interleukin 4)
- IL6 (interleukin 6)
- KDR (kinase insert domain receptor)
- KISS1 (KiSS-1 metastasis suppressor)
- KIT (KIT proto-oncogene, receptor tyrosine kinase)
- LCN2 (lipocalin 2)
- LEP (leptin)
- LGALS13 (galectin 13)
- LOX (lysyl oxidase)
- MAL (mal, T cell differentiation protein (MAL blood group))
- MMP14 (matrix metallopeptidase 14)
- MMP2 (matrix metallopeptidase 2)
- MMP9 (matrix metallopeptidase 9)
- MTHFR (methylenetetrahydrofolate reductase)
- NFE2L2 (NFE2 like bZIP transcription factor 2)
- NODAL (nodal growth differentiation factor)
- NOS3 (nitric oxide synthase 3)
- OLR1 (oxidized low density lipoprotein receptor 1)
- PAH (phenylalanine hydroxylase)
- PAPPA (pappalysin 1)
- PDF (peptide deformylase, mitochondrial)
- PGF (placental growth factor)
- PIGF (phosphatidylinositol glycan anchor biosynthesis class F)
- POLE (DNA polymerase epsilon, catalytic subunit)
- PTGS2 (prostaglandin-endoperoxide synthase 2)
- PTX3 (pentraxin 3)
- RASSF1 (Ras association domain family member 1)
- RBP4 (retinol binding protein 4)
- REN (renin)
- RHO (rhodopsin)
- SCD (stearoyl-CoA desaturase)
- SERPINE1 (serpin family E member 1)
- SHBG (sex hormone binding globulin)
- SRI (sorcin)
- STAT3 (signal transducer and activator of transcription 3)
- STOX1 (storkhead box 1)
- TF (transferrin)
- TFPI (tissue factor pathway inhibitor)
- TG (thyroglobulin)
- TGFB1 (transforming growth factor beta 1)
- TIMP1 (TIMP metallopeptidase inhibitor 1)
- TLR3 (toll like receptor 3)
- TLR4 (toll like receptor 4)
- TNF (tumor necrosis factor)
- TPO (thyroid peroxidase)
- TTPA (alpha tocopherol transfer protein)
- UBC (ubiquitin C)
- UNK (unk zinc finger)
- VDR (vitamin D receptor)
- VEGFA (vascular endothelial growth factor A)
- VIP (vasoactive intestinal peptide)
- VWF (von Willebrand factor)
